Organism: Mus musculus
Source: MSigDB 2026.2.Mm, Mammalian Phenotype Ontology

Members (18):
Neurog3 Icos Pkd1 Cys1 Cacna1d Ncoa5 Pbx1 Neurod1 Sertad1 Manf Sec23b Bmal1 E2f1 Pdx1 Afmid Hnf1b Pitpna Tk1

Gene set: MP_DECREASED_PANCREATIC_ISLET_NUMBER
reduction in the number of the clusters of hormone-producing cells that are scattered throughout the pancreas
Exact source: MP:0009168
